Gene list: Exc L5 RORB MED8 - Brain
Species: Homo sapiens
Database: Enrichr library HuBMAP ASCTplusB augmented 2022
Set type: marker genes of a cell type
Resource: https://hubmapconsortium.github.io/ccf-asct-reporter/

Genes (103):
GAL3ST3 RP11-554D14.2 HTR1E DSC1 SLCO4C1 JAKMIP2 ASCL1 ETV1 EPHB1 SCUBE2 TECTA KCNH2 OXGR1 VANGL2 GRIK5 RTL5 ARNT2 MAN1A2P1 TMEM178B CDO1 ADAMTS19 GRIK3 PRKN GCNT4 NUDT10
SLC35F1 HSD3B1 OPRD1 ITGA7 RGMA GUSBP5 FREM1 FILIP1 NLRP2 CDH8 ID4 LOC401134 RASGRF2 ANKRD6 FXYD6 FBXL2 FAM131B CYP2C8 PCDHB14 NPFFR2 NLGN4X PCDH11X SALL2 LRRTM4 CRPPA
FAM181A COL22A1 DNALI1 TSPAN11 AKAP5 ATF7IP2 COL23A1 CARMIL3 CRB2 DCHS1 WSCD1 ZCCHC18 PCDHGC4 ABAT RND2 KCNH5 SDK2 ALK GABRG3 GPR173 RFX4 PROM1 GDPD2 REEP2 SYT10
PCDHB10 TTYH1 CFAP221 IGLON5 HTR3B IL17RD SCAI SLC9A7P1 NLGN3 LARGE1 FRMPD3 NXPH2 FAM181B FABP7 DENND2A TRO PTPRZ1 KLHDC8A CRMP1 SOX1 BCO2 ZNF334 DCLK2 KCNV1 SOX8
MRTFB CDKL5 GLDC
